# soluble

Organism: Homo sapiens
Source: Harmonizome dataset GeneRIF Biological Term Annotations
Set type: biological term
Association: gene-biological term associations from literature-supported statements describing functions of genes
Measurement: association by literature curation

Genes (602):
PRKCD, CASP8, BMP2, CD81, CD70, POFUT1, SELE, TNFRSF14, MSLN, ANGPT1, C4BPA, AOC1, HAMP, MDK, BCO1, TIGIT, SERPINB9, MMP2, SCARB2, PLG, TBCA, MIR126, IL4, GUCY1A2, AHSG,
TGFBI, ICAM2, NGFR, ROR2, POU5F1, VCAM1, ITGB5, CD44, PLAU, SULF2, APOE, CLEC4M, PGPEP1, TREML1, APOC2, CD1D, IGF1, CSF2RB, TNFRSF13C, ERBB4, PTPN1, OSM, CD40, TLR4, CXCR4,
FCN1, EGFR, PRKCA, TNFSF9, MMP9, NTRK1, C1GALT1, NLRP3, BGN, ADIPOQ, ABO, IL20, ATP1A1, SERPING1, CD40LG, TNFRSF8, F8, ADA, PABPN1, ITGB3, L1CAM, IL33, ANTXR2, LEPR, KHDRBS1,
HLA-DQB1, SOCS3, LTB, IL4R, RYR2, ADAM10, PAPPA, FZD1, AOC3, NUBP1, CYP19A1, HYAL2, CANX, SCNN1A, TNFRSF4, SRI, MPO, RIPK4, QSOX1, ALPL, NRP2, CD28, CD52, MMP1, TNFRSF10C,
ENG, FASLG, ANGPTL4, H2AX, CREG1, TIMMDC1, PIGF, AREG, FMR1, WNT3A, KIT, GZMB, IL12B, ICOS, JAK2, P2RY2, HBEGF, LMAN1L, PRKAR1A, MAL2, TFF1, CXCL12, MGLL, PECAM1, PRKCB,
COL2A1, ENTPD1, TXNDC16, FCAR, ATRN, PRSS2, PDCD1, CCAR2, ESR1, TEK, SEMA4D, NOS2, STK16, H3-4, CADM1, RAET1E, GRIPAP1, TNFSF10, GABARAP, LGALS1, SFRP1, CLU, STAB2, ADAM19, ITGB2,
GADD45A, EBAG9, HLA-G, COL18A1, COMT, IL6, TNFSF18, CX3CL1, HBB, CD36, CASP9, LILRB4, ITGA5, TNFRSF12A, GUCY1A1, TNFRSF6B, NCAM1, ITGAV, CX3CR1, NR1H3, ERBB2, IL13RA2, JAG1, FZD8, HLA-A,
KLK7, CD5, LEP, HFE, THY1, TNC, HMOX1, MET, NCR3, CD69, CANT1, TARDBP, PRKCG, PCNA, CLIC3, NFKB1, OSMR, SNAP25, MASP1, KITLG, ATL2, SSC4D, MICA, CD209, CXCL8,
HSPD1, CFI, VTN, MCFD2, TNFRSF25, GFAP, CTLA4, DSG2, CD4, TNFSF11, SULT2A1, TNFRSF18, ST6GAL1, CDH5, PLD2, TNFSF14, LILRB1, ARF1, IGF1R, GP6, TNFSF13, PTX3, CCT7, NRP1, CLIC2,
FCGRT, BMP10, CLIC1, MME, ATF6, ADAM17, IFN1@, CD160, MMP8, GHRL, ST14, COLGALT1, VCAN, RHBDL2, SELL, EPAS1, PRNP, SEMG1, PON3, FURIN, CAMP, PRKACA, LILRB2, MRC1, DCN,
AXL, CD86, INS, TNFRSF1B, VWF, STRA13, ULBP2, COL4A3, GRK2, IL23R, TICAM1, CRP, CD83, ITGA4, FLT1, GDAP1, SEPSECS, C6orf89, LRRC4C, PREP, ST8SIA2, ARF6, LBP, SDC1, PRKCE,
FCGR3A, SOST, ICAM1, FSHB, CD55, HGF, F11R, ANGPT2, BPIFA1, CLCA1, TNF, AGFG1, IL13, INSR, VEGFA, HAVCR1, NPPC, CRISP1, TNFRSF9, CD14, MUC1, IL2, FCER1A, CNTNAP2, CD59,
ACTN4, FOXP3, TGFBR2, ADAMTS13, KIR2DL1, FOLR1, IGF2R, THBD, SORBS1, IL1R2, F3, KIR2DS1, HLA-C, LIFR, GNA11, FCGR2A, NTN1, CD200, LGALS3, PROC, ADAM15, XYLT2, PKHD1, CR1, CYB5R4,
BACE1, PCSK7, IL6ST, F7, LMAN1, HJV, HSP90AA1, GRK5, EPO, FSHR, PODXL, PPARG, KLRK1, IL23A, GDF2, GUCY1B2, GDF15, MAPK3, CD93, CASP3, IL15RA, CSF2RA, CP, MIR155, IFNGR1,
TYR, IL2RG, PEX5, IL15, MERTK, LEPQTL1, TFPI, SNAP91, TFRC, LTA, PSEN1, CERT1, GSAP, CD226, UTS2, LGALS9, RARA, TLR3, EFNA1, BSG, KIF2C, FAS, VIM, ADCY7, HRG,
ACP3, IL17RC, DPP4, COL4A5, TRPV1, GBP5, CR2, DLL4, CD33, KRTDAP, ACE, CD274, CCL2, TNFSF12, AGER, TGM2, GSK3B, MT2A, AK1, MIF, ROBO4, TNFRSF10D, CLINT1, IFNG, TNFSF13B,
FCMR, FTH1, CA9, TGM3, IL7, TP53, ANXA2, LAG3, ETS2, SERPINA1, MCAM, CGA, IL1RN, IL7R, TNFSF8, APCS, MICB, IL1A, ITGAM, GCG, CDH1, COIL, IL1RAP, FGA, IL5,
KDR, STAT1, C4B, RIPK1, SLC26A3, ICAM3, CD163, MAPK1, LUM, AGTR1, B2M, PROCR, SPRY2, S100B, SELP, F5, SCUBE2, APLP2, IL10RB, RNLS, FGL1, SHH, LAMC2, CST3, HLA-DQA1,
MUC16, SUSD4, MUC5AC, CD207, KL, CSF3, LST1, GBF1, IL18R1, PLAUR, CXADR, LNPEP, IL6R, SP3, F2, AMOT, PSMG1, PTK2, CD276, PRKG1, IL17RA, KMO, RACK1, SORL1, THSD7A,
SLIT2, TGFBR3, PZP2P, OSTN, PAEP, CCL4, EPHX2, FGF1, FCER2, C1GALT1C1, IL2RB, TNFRSF11B, PRSS1, SNCA, SCARB1, FGF2, SEMA3A, PICALM, CD80, TNFRSF1A, SOD1, S100A12, TGFB1, HLA-B, EDEM1,
IL1B, AIMP1, ADGRA2, MMP15, HTT, SYNGR1, CEACAM5, FGF23, SRC, SP1, PTGER2, EGF, CSF1, ATXN3, FTL, HOXA10, STAT3, IL33R, HAVCR2, SLC5A8, MMP14, TLR2, DLK1, ENPP2, CD47,
BNIP1, AKT1, RTN4, NAMPT, NODAL, TREM1, CENPS, AFP, PTN, TF, GNE, CYGB, LRP1, OLR1, PLK1, MAPT, PTGS2, FN1, CXCL16, IGFBP1, IL12A, CALCA, CD27, LY96, APP,
GUCY1B1, GAS6, IL1R1, ACVR2B, IPO7, GLRX, CFH, CCL3, SORT1, SEMA3C, NOTCH3, KRT18, HLA-E, CDH3, SPINK1, PCSK5, ADCY10, NEWENTRY, IL18, STK11, ALDH2, TRIM5, NCR2, CD6, ABCB1,
SEH1L, MELTF, ITGA2B, ALCAM, TNFRSF10A, GDF1, MCM7, MBL2, TUBB4A, ITGB1, TRPA1, ECE1, CD38, PML, TNFRSF10B, FABP1, IL2RA, JAM3, CD8A, HIF1A, IL10, CXCL10, IFNAR1, SEMA3F, NFATC2,
ST2, CYBB
